Organism: Homo sapiens
Source: KEA3, GTEx.coexp library
Content: genes co-expressed with the kinase across GTEx samples

Co-expressed genes (300):
SLA2 FMNL1 APOBEC3F SIPA1 LINC00426 TIGIT CD3E LINC00892 CD52 ITK IFI30 ACAP1 PATL2 WIPF1 ANXA2R KLRB1 NRROS CD53 LY86 TTC24 PLCB2 UNC13D CD37 PTPN22 HLA-F
HCST CERKL RNF113A GNLY PILRA ADAM8 HAVCR2 GPR174 PCED1B-AS1 SLAMF6 GZMA PIK3CD KIR3DL2 ZAP70 ZBP1 RUBCNL SASH3 AKNA PLEK LINC00861 CXCR5 LPXN PTPRCAP IL27RA WAS
MOB3A APOBEC3G THEMIS2 TMC8 TBX21 PSMB10 CORO1A COTL1 DOCK2 HELB RAB8A HBD KLRD1 SIRPG POU2F2 P2RY8 ZNF101 PRF1 ZC3H12D LAPTM5 DUSP2 C5AR1 LSP1 FERMT3 CARD9
PRAM1 HBA2 KLRF1 SPNS3 XCL2 ZNF394 ZNF831 P2RY10 GRAP ARHGAP30 MFNG CCR4 KCNA3 KLRG1 FASLG CD40LG STK4 CD86 GZMK GNGT2 CXCR4 PDE6G ITGAL STK17A IL12RB1
KIR3DX1 NKG7 CD27 GFI1 ITGB2-AS1 CSK KLHDC7B RMC1 NAPSB HSH2D HLA-B DENND2D CD101 PSMB9 BTN3A2 DENND1C SKAP1 IRF7 CD28 PLCG2 LINC02384 ZNF80 CORO7 LAT2 NFKBID
ARHGEF1 ADGRG5 HCAR3 SP140 CTSW SIGLEC17P LIMD2 SEPTIN1 CD96 PYHIN1 FCRL6 NCF1 SLFN12L RASAL3 CD5 OSM GZMB SYTL3 RHOF HCP5 GPR171 CD8B TSPOAP1-AS1 ARHGAP25 BCORP1
GIMAP2 IL24 TMEM156 LINC00402 LAG3 SIT1 GPR65 GZMH DEF6 ARHGAP4 SAMD3 SCML4 HLA-A TRAF3IP3 LCP2 PIK3R5 PDCD1 UCP2 CD300LB CXorf38 TMIGD2 CD7 CYBB TSPAN32 LAX1
KLRK1 GVINP1 TCF7 LINC02481 LINC00528 MICB INPP5D CRTC2 LIM2 STK10 TNFRSF9 IL10RA CD6 FXYD5 LST1 KIR3DL1 FLT3LG NCKAP1L CD160 FYB1 PSTPIP1 FCMR ARAP1-AS2 BTK MAP4K1
KLRC4 IKZF1 NLRC5 IL2RG LINC02325 NCR3 LINC02273 TXK RNF166 TNFRSF1B IL2RB LYN GMIP GPR25 BIN2 IGFLR1 EOMES CACNA1C-AS2 MDS2 ELF4 CCR5 STK17B GZMM SH2D2A CD247
CEACAM3 ISG20 FOXP3 CXCR3 KIR2DL3 XCL1 CD69 LY9 HBB NLRC3 TMC6 SH2D1A IFNAR2 ANKRD44 RHOH RINL SP140L HLA-DOB CARD11 CTLA4 APOBEC3D PTPRC PTPN6 CD8A GPR18
TBC1D10C KLRC1 SNX20 TGFB1 BATF CD300A FGD3 CD3D THEMIS ICOS RAC2 CD244 PTPN7 RUNX3 APOBEC3H GTPBP1 SPN RELT RNASET2 GPSM3 ITGB2 TRAT1 SP110 VAV1 AOAH
NCR1 CD3G GRK6 FCN1 CYBA C11orf21 ITGB7 TNFSF8 TAGAP GPR132 ARHGAP9 PARVG CD2 ABI3 GRAP2 MYO1G NMUR1 DOK2 MAP4K2 ARHGAP45 CYTIP SHISAL2A UBASH3A IL21R LTB

Kinase: LCK (LCK proto-oncogene, Src family tyrosine kinase)
